# ST3GAL6

Organism: Homo sapiens
Source: miEAA, miRTarBase mature

microRNAs (7):
hsa-miR-526b-5p, hsa-miR-6868-3p, hsa-miR-26a-5p, hsa-miR-192-5p, hsa-miR-215-5p, hsa-miR-1237-3p, hsa-miR-1248
